# MCF7

Organism: Homo sapiens
Source: Harmonizome dataset BioGPS Cell Line Gene Expression Profiles
Set type: cell line
Association: gene-cell line associations by differential expression of gene across cell lines
Measurement: gene expression by microarray

A immortal human breast-derived cell line cell that has the characteristics: Human cell line derived from breast adenocarcinoma. TKG0479 (Deposited from Tohoku Univ.). (Cell Line Ontology, CLO_0050868)

High expression (942):
KIAA0513, APPBP2, PSMD6, SLC27A6, MED18, WDR37, PHKG2, CASKIN2, H2BC4, ABCF3, EHMT1, SLC7A2, OSR2, RBBP5, ACKR3, RABIF, H3C8, H3C2, SGCG, THOC7, DCLRE1B, NMD3, ESR1, STX6, HIPK1,
PGP, ATAD2B, ZNF75D, EPHA4, SULT2B1, PFDN4, MLYCD, CDH1, NCOA3, SUSD4, DSCAM, SCN1B, LLGL2, FLVCR2, RNFT1, ABAT, MOCS3, ANXA9, H2AC8, BCAS3, CNNM4, BCAS2, GABPB1, RPS6KB1, N4BP3,
COX6C, PPP1R3D, SIDT1, SMG7, TUBD1, SYTL2, HEATR6, SLC22A5, MYO5C, CCDC170, GPATCH2, CCN5, WWOX, FUT9, TRIM37, TFF1, BRWD1, GAN, FBP1, TBC1D30, USP32, CTNND2, SLC6A14, BRIP1, AP4E1,
P2RY2, NUCKS1, SLC35B1, H2BC9, ZNF652, PPM1D, NRAS, CSDE1, AP1G1, SIKE1, GRB2, H3-3B, RABEP2, SLC9A1, RAE1, RAD51C, TGIF2, TLK2, USP8, PHLPP2, SMARCD2, GPR37L1, CNPPD1, NELFCD, TRIM33,
PRPF3, PRUNE1, NHERF1, MRPL9, CCDC47, USP10, RRN3P1, TBC1D9, FOXI1, STRADA, PUS1, SCNM1, TEX2, PCYT1A, ARPP19, TFAP2C, BAG3, RMND5B, SF3B4, DCPH1, SUPT4H1, SGF29, CYB561, GID8, PNPO,
RBM8A, RHOBTB3, ADRM1, PRPF6, OTUB1, PSMC5, COIL, FTSJ3, PSMD12, ADIPOR1, RNF114, CALM1, SNRNP25, ZC3H11A, IFT122, CSTF1, SUMO3, CALML5, THADA, PSMB4, OCLN, KNOP1, TM9SF1, DBNDD1, TRIM25,
H2BC21, UBFD1, XBP1, ADCY9, PBX1, BPTF, H2BC5, TIAL1, LXN, CDS1, NHP2, KRT19, CERS2, ZFYVE21, C1orf56, SNRPE, NBN, BCL2L11, ZNF14, GALNT6, GATA3, TEX14, PIAS3, IFI6, IGSF1,
RAB30, IRX5, TCHH, GPD2, LYPD3, SPDEF, H2BC8, FAM174B, NPY1R, RARG, CLDN9, TDRD1, CHRNA5, ESRP2, H2AJ, LY6G5C, CELSR2, PDK3, SOX3, ALDH3B2, H2AC14, EPN3, WDR4, OAZ3, H4C8,
PLEKHF2, TNFRSF10C, SLC12A9, PGGT1B, TBL1X, H2BC7, VAPB, B3GALNT1, P2RX2, LSM14B, GFRA1, NPEPL1, AKAP1, CCDC6, TOX4, SELENOT, DARS2, TOR1AIP1, RAB21, TACO1, HS6ST1, SPOUT1, CHMP1A, PIK3R1, CTPS2,
CLTC, RNF115, DOCK6, ZCCHC2, TPD52L1, SPATA2, CEP15, SLC10A3, MSMB, SLC37A1, PSMD4, TMEM50B, RNF40, MPZL2, OSBPL2, BLTP2, GPD1L, TOR3A, H2AC17, RAP2C, WDR73, GREB1, MED13, ATP5F1E, SAP30BP,
H2BC17, CENPN, LSS, SSH3, IDE, RXRA, GNA13, CA4, ATMIN, RRP1, SMG8, ZFP36L2, H2BC10, PARD6B, NAA60, SLC39A6, PSMB5, MCM3AP, MAPK6, CTCF, IPO4, EMC3, PPP3CA, FUT8, PMM2,
U2AF1, HARS2, DCTN5, CNNM3, RNF139, TOR1A, MREG, MAPKAPK2, LARP4B, FBXO21, DCAF11, PSMC1, DMPK, ZNF675, TRAPPC2L, RNF31, MBTPS1, HSPB1, NOL11, TAF4, IRF9, PTRH2, SEMA4C, MAPK9, HSPB8,
CMC2, SLC24A3, PRR15L, PRSS8, GRHL2, DOP1B, AP1M2, DHX38, LPAR2, KCNK15, ZNF467, CBFA2T3, PCP4, KRT83, H3C10, H3C6, MGAT4A, ZNF142, EPHB3, RET, RGS16, PGCKA1, NOTCH3, LIN7A, RAB15,
CLDN3, CRABP2, DTNA, USP18, CACNG4, TBX2, SCUBE2, SLC16A7, ZNF592, MIS18BP1, YIF1B, DDR1, GALNS, ABCG2, TSPAN15, PI4KB, COX16, ATXN7L3B, PATZ1, FOXA1, ENSA, ABCC5, RIPK1, WWP1, ANKEF1,
PAK2, MRPL46, PEX13, EPB41L1, MCM3AP-AS1, COG7, ST8SIA4, TOGARAM1, TAF9B, METTL18, PIEZO1, APH1A, SH3GLB2, OGFR, RPRD2, MED13L, PEX11B, SURF2, TMEM164, RHOD, METTL13, UBE4A, ZNF443, KLHL20, TRAPPC10,
OAS3, MR1, PDCL, PSME2, WDR59, TRPS1, XIAP, ISG15, UGGT1, IGF1R, ATP6V0A2, TENT5A, BSCL2, GSE1, RBM4B, DCAF7, PRMT2IP, SH3BGRL, ANK3, ULK1, TMOD3, EDC3, PPDPF, RTL8A, TRMT2B,
BRCC3, SIN3B, IDI1, GPRC5C, MSX2, GNL3L, BOLA1, OAS1, TM7SF2, KAT6B, LNPEP, TANC2, KLHL26, ATP2A3, TH, AR, ZNF253, GALK1, HERC6, PIERCE1, TARP, NSUN3, ALOX15, CRABP1, OLFM1,
ABCA12, PRLR, ATXN7, SNIP1, C1orf50, H2BC6, SCYL3, ELK4, SIPA1L1, ZHX2, DEF8, ZNF688, TMPRSS3, ALDH6A1, AACS, MYO6, SLC9A2, PSMA7, AAGAB, SLC12A2, PACS2, SLC39A9, TREM2, EFNA4, NR2F2,
GATD3, SLC19A1, PRKACA, CNOT6, SQLE, TPBG, CLN6, ZNF124, SNX27, H2BC12L, NSDHL, ABHD11, DHTKD1, MAML1, HMGN1, ADNP, MBD4, MTERF1, DAAM1, H2AX, AVL9, MAP7, HMGB3, MYH14, NET1,
RAD54B, PIP5K1A, THEM6, EIF2AK2, TBCC, AAR2, MEPCE, DAZAP2, LSR, ARID4A, SAP18, TRIM26, WDR6, APRT, SIAH2, CYP1B1, LDOC1, POLE3, NRBP1, KLHL36, RMND1, SCYL2, ARIH1, PPIC, YTHDF1,
ESRP1, KLHDC4, FAM234B, S100A14, RASGRP1, ENTREP1, GDPD3, ENTPD7, CENPT, MAST4, MYLIP, ACSS3, TRAFD1, GNA14, ZNF117, MVD, MBD5, KCNJ3, DPY19L4, MORC2, PIK3R3, PPP1R10, H4C5, MGMT, BMPR2,
EEIG1, SNRNP35, UBL3, AKT1, IVD, ADAT1, SETDB1, ZNF217, PLAGL2, YJU2, TCF25, RAB35, SHMT1, RIDA, CPNE3, TMEM187, BMP7, KDM5B, EOLA2, ANAPC2, DHX9, TRIM28, MLH3, CFAP74, G6PD,
PHB1, CDC42SE1, SLC15A2, BAG5, MCCC2, SPTSSA, MTMR4, VPS72, CNOT3, ADORA3, PPP4C, UNKL, POLR3C, SH3BP5, PHTF1, PSMA3, OBSL1, LSG1, RPN2, NKAIN1, GLYR1, FOLR2, PPM1H, ASF1B, PSMD7,
EMC8, PCBP2, CA12, H4C4, EOLA1, SNRPA1, METRN, MID2, POLR3K, ARHGEF16, DCAF15, MBOAT7, EMP2, ZSCAN32, ECHS1, SLC35A1, MCL1, MSRB1, EVL, PHLDA3, TBK1, UBE3B, TSKU, MAN1A2, PUDP,
PPP2R2D, TYW2, EBAG9, RNGTT, TSPYL5, SYNJ2BP, INHBB, IFT46, CRY2, COQ6, FXYD3, AKT2, GNAS, GPER1, KCNK2, BTG2, TLR2, VAV3, NRCAM, IFIT1, E2F4, DDX51, EGR3, LARGE1, CDK18,
CDH3, PDPR, NR4A2, YAF2, FOXO3, ODF2, CBX1, CDK20, FAM50B, H4C11, POLR2D, ROGDI, SYT1, RPS2, SLC61A1, SLC25A24, GATC, KIF22, FAAH, NT5C2, RAF1, MVK, DNPEP, MON1B, NFATC3,
ENDOG, DERL1, CREBZF, PYCR3, NCOA1, NDUFAB1, TTC39A, RUBCN, NUP210, UBE2Z, NUP160, SLC25A15, SULT1A2, UBN1, PRDM2, ARFGAP2, DHX40, SIVA1, HOMER2, VPS33B, YY1, SEC11A, ABHD5, KDM2A, DYRK2,
GLE1, ITPK1, VPS45, LMAN2, ADORA1, DCTPP1, NCDN, MAPRE1, METTL1, MRPS12, KYNU, TSEN34, AP4S1, RPS21, BAMBI, NTAQ1, ZFHX3, GGCX, RARA, NME1, EXD2, MED6, FER1L4, DIO2, SELL,
PIK3C2B, FBXL15, MB, DHRS2, OASL, FICD, ELMO3, SERPINA3, CDC50B, BATF, PYCARD, PLXNA3, SERPINA5, PRKCD, H2AC11, SCAMP5, ROM1, ZNF273, HDGFL3, ZNF276, MICALL2, SAMHD1, DLG5, HMCES, BCAS4,
SLC29A3, ZNF512B, RPL13, RPL30, ZNF430, RRN3, SP110, EIF4E2, SDS, TRAPPC6A, S100A11, RLN2, ARF3, CCNE2, PSPC1, CEP350, PTPN1, AMZ2, CHMP2B, APBB2, DPP3, ITCH, ATP2A1, HELZ, PPFIA1,
VCPKMT, BCR, ZDHHC24, MAPK3, E4F1, SP1, IRS1, SLC5A6, HOXC13, TJP3, REPS2, SESN1, BZW1, PDE1B, ZNF576, ZNF93, PPP1CA, TAF1C, PRR7, TMBIM6, DOLK, SRPK2, PADI2, ATXN3, ZGPAT,
MLLT10, IFIH1, ZNF239, SOX13, RMDN1, EEF1A2, PTBP3, REL, KRT38, ERG28, SMURF1, LOC81691, S100A13, RPL36AL, ZNF668, EED, PRPF4, NEBL, JUP, PEX11A, PIAS4, PCYOX1, LRCH1, PMCH, UNC93B1,
SEMA4A, EYA2, IFI27, ABTB2, SLC2A8, TENT5C, GPR87, AGPAT3, BMP5, MCM9, MX1, SEMA3B, P2RY6, CD2BP2, ANGEL1, PAK4, PCSK1N, RNF34, ELOVL6, REEP5, ARL3, TSPAN13, COBLL1, PACSIN3, PAGR1,
RAN, GGA3, HDHD3, SLC35E1, RPS6KB2, CDK5RAP3, TELO2, XPC, SHBG, CDC40, MRPS34, ZNF331, PROSER1, ITPKC, PDE6A, DCXR, TOP1, CHMP4A, COPE, TST, CUX1, PSME1, ZMYND11, SPEN, PSMA4,
TARS2, PISD, RAPGEFL1, BAX, HMGB1, NRIP1, AP1G2, SELENOW, MRTFB, SLC37A4, ERMP1, SEMA3C, IFIT5, ZNF267, KLF8, SPINT2, EML3, KIF3A, CPT1A, TWNK, RPGRIP1, RRP15, LYRM2, G6PC2, JARID2,
PRKAB1, B3GALT4, TAF11, UPF1, KLHL25, NPPC, GP9, PDPK1, BCAP31, ZNF764, ATP6AP1, KCNIP1, ELF4, THAP10, HOOK2, INPP4B, ZNF3, RCL1, FKBP5, TACSTD2, RAB25, SLC27A3, GREB1L, DDX43, STX17,
ATG4A, PRKCH, SRSF1, SYCP2, FKBP4, VIPAS39, HNRNPAB, CCNT1, BAIAP3, KPNA1, PRRC2C, CLN3, POLR2J, MYD88, SREBF1, ALG8, MPHOSPH8, GET1, E2F6, ATP6V1G1, OR10J1, LTK, VANGL1, TMEM185B, IDH2,
SMG1, IRF3, ODR4, SULT1A1, SRR, HEMK2, SLC25A40, RSBN1, BAG1, CHD8, TRIAP1, PDXK, NME3, ETFA, AP1S1, RPS15A, GCH1

Low expression (955):
ZNF358, CA9, PDE11A, SIGLEC5, GJD2, PHYHIP, RGL1, SLC23A2, BTN3A1, DENND1C, APBA3, SLC5A5, TUT4, SPTB, BCORL1, ENG, ABHD6, ARFGAP3, DYRK4, VWF, DNAAF11, GRK5, PRDM1, GABARAPL1, MTARC2,
ABCC4, PARP3, CSNK1E, UGGT2, CLIP4, PALM, SEMA4F, SERTAD2, GDF5, RUSC2, ARHGEF18, HLA-DPA1, TTC38, SLC16A8, MTMR2, CHKB, ARID5A, TNNI3, ARL4D, SUN2, ASAP3, HOXC8, SLC17A9, PRB1, MFGE8,
CNN2, MMRN2, PNPLA6, PSCA, CRAT, LIMD2, SORBS3, IFNGR2, SIPA1, TMBIM1, CHST2, CRYBG3, ITM2C, GPX1, CASP3, USE1, TBC1D22A, AGPS, MDFIC, NUP42, PI3, CD7, SLC67A1-AS, HBE1, IBSP,
ZNF391, IGF2BP3, RBM6, LRP1, CARS2, CASP1, PIP4K2B, CTIF, UBA3, SNUPN, BTG3, TGFBR3, GFRA2, CA11, KIF13B, ACSL4, KCNN1, FXYD5, CTSO, TIMM13, WNT5B, PMEL, UTP6, MIA, NAB1,
MYCN, TFEB, C1R, RCAN1, CCDC88A, A1CF, RAB11FIP5, TGM5, RGS3, COL11A2, ALAS1, MOGAT2, S100A1, GGTLC1, TREX1, IMPA1, TSPAN4, ATXN10, RPL23, CTDSPL, IGHM, KLF2, TWF2, HFE, PEX19,
RAB3IL1, GGTLC2, FNTA, MEGF8, HSD17B11, PRTN3, OBSCN, MRC2, B3GNT4, RANGRF, PADI1, TOMM34, CYP2D6, ARHGEF1, AAK1, GARRE1, RCN1, PECAM1, OSBPL3, GAS6, VIM, YEATS2, RHAG, AKR1B1, LZTR1,
CCDC25, PRAMEF12, SEPTIN6, ASXL1, SNHG14, TRAK1, RBM15B, RBMS2, CWC25, ZFHX2, KATNB1, PTGER1, GSDMD, PHF21A, HBEGF, HMX1, SMO, BEGAIN, CYP2W1, MXRA5, USP36, MOCS1, ZNF324B, LIMS2, CCR4,
SGTA, LOC730101, FOLH1, RELB, C5, CAMK1, TCEAL9, TTC23, LIMK1, CDK6, KCND1, SYDE1, ARHGEF28, AP3M2, DUSP7, ROBO4, FLJ11710, MAP2K5, PPP2R5B, SLCO2B1, CHRNB2, SLC26A1, BAP1, JRKL, APOLD1,
AMPD2, WDR82, BGN, BTN2A2, TP53BP1, GAMT, CCZ1, P3H1, MCOLN1, COL16A1, SERGEF, TMEM230, ADD3, PGM1, DNAJB4, EIF3F, ANXA2P1, MTERF4, CNTNAP1, CEP250, PDE4A, AIPL1, EXTL2, CDKN2D, VASH1,
SYNPO, MBL1P, CRLF3, PLAUR, FER, SLC39A14, PRDM5, ZNF248, RHOT1, SLC8B1, TFCP2, AARSD1, SNX19, FRG1, SLC35G2, PIK3C3, UFSP2, CYLD, EMP3, SRI, BICD1, AP2A2, BIRC2, HRG, DOK1,
GLS, RAPGEF1, DTX2, RWDD3, ADRB2, CPA2, MBOAT2, LUZP1, PDGFD, DESI2, APLP1, HYAL2, ABHD8, CD96, FANCC, MUC4, JAM2, FBXO24, TERT, PSAT1, GPR161, PSMD13, CAMP, TMUB2, CDC14B,
ALS2CL, H2BC15, BNIP2, ANXA2P3, CD82, PSG7, PEX5, FCGRT, FAM13A, FAM107A, TTC33, ANXA6, RCN3, CHAC1, LAMB1, SEMA3G, DENND2B, PTK7, HOXC5, DEPP1, JCAD, GGT1, DEFB1, MAPK8IP2, LMO4,
STAT5B, ELN, FGFR1, FYN, CLEC3B, NOTCH4, PLEKHM1, PLS3, REXO2, BPGM, ABCB1, KRTAP5-8, TLE6, POU4F1, SMOX, CTNNAL1, TRIM68, TAF10, NUDT11, NFATC4, SPAG8, TMEM9B, CD70, SCG5, PLSCR3,
PEAK1, SLC1A3, MID1, KLF7, FAM184A, ZNF516, SGCE, HEMK1, GNAI1, DIPK1A, ANTXR1, NEK9, CALD1, PRRG1, DOCK1, CFD, TRIP10, GEMIN8, GSTP1, CAMK1G, TASOR, CRYM, SNPH, KIR2DL2, KIFC3,
AKT3, AASDHPPT, TRABD, ACAT1, C1QTNF1, SH3GLB1, DLK1, UROD, TBC1D8B, HDAC6, DLX6, ADAMTS7, COLGALT1, EFHC1, FAM114A2, CPNE7, INO80D, PGGHG, CCDC121, INPP1, TNIK, PLAC1, ZXDB, CDKL1, TRAF1,
TUBB7P, LTA, CD40, NSL1, C6orf15, RASSF2, TOM1, HKDC1, CDCP1, GPR35, HTR6, ELAC1, CYTH3, SLC38A7, ACSBG1, MTMR9, SCAPER, GABRD, DGKD, CACNA1A, RGSL1, LDHB, ALK, PRKDC, APOL3,
DRC3, PCOLCE, GJA3, GJB1, TNKS, TRIM5, PLAC8, C1orf216, SIGLEC9, TEKT2, DRD4, CSPG4, TMPRSS5, PPM1F, FUT4, SARDH, PCDHB12, STAB1, EIF3L, MBD3, CFB, RBMS3, DCUN1D2, MTMR8, PRKD3,
DESI1, PITPNM1, STARD8, MAP3K14, ICE2, SIGMAR1, CELA3B, IFT88, HPN, MYO9B, PEX6, AHI1, DEFA5, MN1, ARHGEF2, ASIC4, CYB5R3, SCMH1, DCAF16, APBA2, CARS1, CPTP, RAB3GAP2, NREP, HIVEP2,
GNE, FKBP10, TBXAS1, SECTM1, ITGA6, ZNF175, SPX, PRODH, ZFP37, KLHL35, ARHGEF40, RP2, PPOX, RPAP1, NLRX1, CDK5RAP2, TACC1, ACOT9, F2R, ZFTA, EZH1, TSPAN9, BTNL8, POFUT1, RNASE1,
GNPAT, LILRB4, PCDH12, LTBP4, CEP57, TRPM2, ECI2, OPRL1, SLC16A1, HPX, THRA, LZTFL1, OLFML2B, TXNRD2, GLP1R, GABRA4, CYP11B2, MYF6, TP53BP2, NPR2, PACSIN2, ERCC1, INSIG2, IPO7, WWC2,
IFT81, BIN1, ST3GAL2, TAS2R9, KIF21B, TRIOBP, IL32, ACADM, TOLLIP, DPH5, KLHL2, LIN28A, PRKAA2, TRMT1L, EVA1B, CCR9, MEF2D, LARP6, TPP2, CTSF, MACF1, LAMA4, GRAMD1B, LGI2, SGSM3,
N4BP2L1, EGR1, NSG1, GUCY1B1, RAD51D, HOXC4, ETV1, SIK3, DDX52, NPPA, ING4, DNAI2, APOC2, PCNX2, C1RL, ST7L, BARX2, UAP1, HSPG2, USP47, SGPP1, RB1CC1, ATP8B2, COL13A1, MPPE1,
CTRL, STEAP1, LRP12, MXD3, DENND2A, TNFRSF9, PARP8, LPIN2, AEBP1, SERPINB7, LOC254896, CASC3, IGFBP5, RANBP3, GFPT2, RIN3, ITPKB, DIXDC1, BIRC3, CREB3L1, ETS1, RUNDC3A, SMARCA1, APOL1, PIDD1,
REEP2, DGAT1, TMCC2, IL2RB, PTDSS2, CZIB, PHC2, ADGRA2, UBXN6, SPACA9, CCDC181, MYRF, LYRM4, SEPTIN10, ZBTB18, RAB11B, GLT8D1, MAPRE2, MAFG, ATP11B, USP24, ATF6, INSR, MUC2, SLC4A4,
KHDC1L, CIITA, PRSS50, DPT, HIGD1A, MSN, SWAP70, PSME3IP1, SH2B3, QTGAL, CD48, TFAP2B, GOLM1, MFNG, PHLDB1, RGP1, MCAM, PLOD1, TK2, ABHD14A, RAB11FIP2, FGD1, ATOSB, MUM1, PLK3,
ATP1A3, KIAA0319L, HS3ST3B1, CLIC5, CCHCR1, GLRX, SLC12A4, CEP170, GPR63, APAF1, BMAL1, MPP1, STXBP6, POLB, SCRG1, SCRN3, FHOD3, TMEM123, FTL, FXYD2, CIDEB, SMYD2, ACHE, PFDN2, LBP,
KLRK1, KRT31, SLC35E2A, GSDME, GPRC5B, CAPRIN2, HBD, SLC25A22, PTGER3, ARHGAP4, UTF1, SBF1, EVX1, ARAP3, GNL3, ZFAND5, SLC66A2, TJAP1, NCR2, LRRC15, BTN3A3, IKBKB, LPO, PNPLA4, PTPRN,
APOE, ICAM2, TSPO, MSX1, SEPTIN4, PRKG2, CASP4, RASSF4, ERCC8, TSPAN3, TIMM22, NEFM, CLCN7, ITGA5, PIN1P1, PGAP2, PAX6, NTRK3, CPQ, ZNF440, ANP32A-IT1, GYPC, LMO1, PRODH2, HNF4A,
NBAS, WEE1, SNCA, SLC25A20, SMARCAL1, HOXB5, TNFSF18, CNN3, RPL19, NDST1, TMEM40, ACOT8, OR10C1, DR1, CHST1, STX18, SPAG16, SSTR5, JADE1, ATP4A, TGM3, AP1S2, ATF4, PIBF1, ATP5PO,
PLD1, EIF4EBP1, EVI5, PART1, ITGA4, MICAL3, MUC5AC, NECTIN3, NTM, MSL3, FURIN, SSPN, ACP5, SFXN3, CD68, ADCY2, HLA-DOB, GUCY1A2, SERPINE2, IL1B, CSF3, RHOG, CFH, PIGN, IFT25,
PEG10, CDC42EP3, MAP1S, CHI3L1, RPS28, SIRT2, TCF12, RNASE3, TP53TG5, MMD, TTLL1, ITSN1, ROBO3, GFOD3P, OXCT2, GBA3, APOBEC3C, RPLP2, SLC12A3, ZMYM6, ETHE1, MAPK11, CLCF1, MMP14, TLN1,
EGF, DVL1, TM4SF1, BEX1, CAPN3, ATF2, ILK, NBR2, TM2D1, TRMT13, KLF12, AMACR, STMN1, DPY19L2P2, PDGFRB, CXCL2, HSF4, NEUROD2, CCL25, SEC31B, CCL17, FLRT2, ANPEP, ZW10, IPO5,
TTN, AQP5, SMCHD1, UBE2D4, MCTP1, ETAA1, TPP1, PDE1C, PIGT, FSTL1, WRN, KRT33B, ME2, B4GALT5, JAM3, P2RX1, HOXA7, NYX, FGF9, PROCR, SRPX2, KDM4C, SLC25A12, SYNRG, STX2,
CDKN1C, P2RY4, NPY4R, HOXB6, MXRA7, PDK1, BACH1, PELI2, CDIP1, SPSB1, KCNA6, MICALL1, TCN2, PEPD, TAFAZZIN, IGF2BP2, AKAP12, MAPK8IP1, CDH13, TMEFF1, CLDN5, ARHGEF6, PAGE1, SNAP25, PNPLA2,
FOXF1, ATP13A3, CCDC33, NIBAN1, TTYH1, HSD17B12, PSG4, CEND1, USB1, PMM1, HLA-DOA, JOSD1, OPTN, ODAD2, IL10RA, MRAS, KLF15, ADH1A, RDH8, DSPP, TMEM209, ATRN, CLDN14, TRO, DENND5A,
WLS, SEMA6B, GOLGA7, PDLIM4, ARL2BP, SCN2A, NFIX, ZNF112, HABP4, IL11, VPS39, CAPN2, HIPK2, VPS13C, RSPH6A, PDHB, B4GALT4, CD37, ARHGEF12, ME3, TMEM204, MT1G, DAPK2, SPRY4, RBFOX2,
CD79B, RPL27, SERPINA1, RPL23AP7, SDCBP, PANK2, SPRY2, RTCA, HNF1A, GIT1, BNIP3L, RNF39, LENEP, KCNS1, NAP1L4, DPYSL4, SEMA6C, STAT6, DPYSL2, CPD, GPR176, FAM182A, EPOR, KRT4, FOSB,
CRYGD, SLC43A1, DRD5, WDR19, CLDN18, TADA2A, DNAJC24, GSTM1, FKBP14, USP16, NOX5, KLK11, FES, COL6A1, LAMP5, BCAT1, NKX6-1, PPP1R15A, GGNBP2, PCDHGB5, MAST2, TNS1, PPP6R2, PELI1, ARMC7,
GABBR1, ZNF426, MYO1E, SYF2, ST6GAL1
